GO term: phosphatidylinositol-3-phosphate binding
Species: Danio rerio
Database: Gene Ontology annotations
Description: Binding to phosphatidylinositol-3-phosphate, a derivative of phosphatidylinositol in which the inositol ring is phosphorylated at the 3' position.
Identifier: GO:0032266
Synonyms: phosphatidylinositol 3-phosphate binding; PtdIns-3-P binding
Parent terms: is a phosphatidylinositol phosphate binding
Aspect: molecular function
Evidence codes: IBA biological aspect of ancestor; IEA electronic annotation; ISS sequence or structural similarity

Genes annotated directly (9):
- sap30l (sap30-like): enables, ISS
- zfyve28 (zinc finger, FYVE domain containing 28): enables, ISS
- phlda3 (pleckstrin homology-like domain, family A, member 3): enables, ISS
- wdr45 (WD repeat domain 45): enables, ISS; IBA
- zfyve26 (zinc finger, FYVE domain containing 26): enables, IEA
- wipi2 (WD repeat domain, phosphoinositide interacting 2): enables, IBA; IEA
- wdr45b (WD repeat domain 45B): enables, ISS; IBA
- vps36 (vacuolar protein sorting 36 homolog): enables, IEA
- snx27a (sorting nexin 27a): enables, IEA

Genes annotated directly: enables, IBA (5):
sestd1, bbs5, zfyve1, tecpr1a, si:ch211-11n16.2
